pharynx development
Danio rerio, ZFIN single-gene phenotypes, by affected structure or process

The biological process whose specific outcome is the progression of a pharynx from an initial condition to its mature state. The pharynx is the part of the digestive system immediately posterior to the mouth.

Identifier: GO:0060465
Parent terms: is a animal gross anatomical part developmental process; part of digestive tract development
Child terms with annotated genes: chordate pharynx development (1)
Aspect: biological process

Genes whose perturbation gives this phenotype (3):
- fscn1a (fascin actin-bundling protein 1a): (decreased occurrence) TU + MO1-fscn1a ZDB-PUB-160823-6
- mab21l2 (mab-21-like 2): (process quality) mab21l2<au10/au10> ZDB-PUB-180331-4; (process quality) WT + MO1-mab21l2 + MO4-tp53 ZDB-PUB-180331-4
- tbx1 (T-box transcription factor 1): (hypotrophic growth) tbx1<tm208/tm208> ZDB-PUB-001017-2; (hypotrophic growth) tbx1<tu285/tu285> ZDB-PUB-001017-2
